# layer 1 of FCx

Organism: Mus musculus
Source: Enrichr library Allen Brain Atlas
Set type: genes expressed above or below the brain average in a brain structure
Resource: http://www.brain-map.org/

Up-regulated or higher (301):
Acrv1, Actl7b, Acvr2b, Acyp1, Alas2, Ambp, Ankrd1, Arhgap6, Arl14, Armcx3, Arpp19, Art1, Bard1, Bloc1s3, Blvrb, Bmp1, Bola1, Bpi, Bpifa2, Brdt, Btbd16, Btnl2, C17ORF89, C1ORF106, C1qtnf6,
C5ORF46, Calcrl, Casc3, Ccdc17, Ccdc27, Ccdc57, Ccl1, Ccnyl1, Cct6b, Cd300ld, Cdhr1, Cdkn2a, Ceacam19, Cebpe, Ces5a, Cetn1, Chd1l, Chic2, Chit1, Chmp6, Chst14, Ciao2a, Cib1, Cldn4, Clec10a,
Clec4a2, Clec7a, Cpa5, Cpa6, Cpsf4l, Ctdp1, CXORF65, CYP2C9, Cytip, Cr2, Dlgap3, Dmrta1, Dnajc5g, Dpep2, Dpp4, Dusp23, Echdc2, Edn2, Efna4, Egfl6, Egln1, Ehf, Entpd8, Eomes, Epo,
Eri1, Erich1, Fabp1, Fbxl7, Fer1l5, Fgf4, Figla, Foxa3, Ftmt, Fzd10, Gabrr1, Galnt4, Gata1, Gcnt1, Gdf5, Gdpd4, Ghdc, Gipc2, Gng4, Gngt1, Gnrh1, Golga4, Gp6, Gpr156, Gpr3,
Gprc5a, Gsdma, Gstm1, Has2, Hexd, HIST2H3A, Hmcn1, Hpgds, Htr7, Ifitm5, Ikzf4, Il1rn, Il20rb, Il36b, Itga1, Kank3, Kbtbd12, Kcnb2, Kcnh6, Kcnv1, Kdelr2, Kel, KIAA0040, Kif26a, Klhl31,
Krt1, Krt36, Krtap15-1, Laptm5, Las1l, Lbr, Lgr6, Liph, Lipt1, Llph, Lmln, LOC100505767, Lrfn3, Lrrc30, Lyplal1, Mab21l3, Magohb, Map3k1, Map3k10, Mei4, Atr, Mmp21, Mtr, Mycbp, Myh13,
Myo1g, Myocd, Nat8b-ps, Ncapg2, Neil2, Nek8, Neurog2, Nlrp9b, Nmb, Noxa1, Npc1l1, Nphp1, Tec, Nr5a1, Nubpl, Nudt7, Oas2, Oip5, Or10a2, Or10s1, OR1L6, Or2t6, Or2v2, Or4d6, Or4k1,
Or4k5, Or52b2, Or56a3, Or6k2, OR7C1, Or8d4, Otx1, Ovch2, Padi4, Pbk, Pcdhb5, Pdss2, Pgk2, Pkp4, Pla2g1b, Pla2g4c, Plb1, Plin1, Plpp5, Pof1b, Ppp3cc, Pramel13, Prdm1, Prps1l1, Prr15l,
Prrt4, Prss45, Rab3d, Rab44, Rac2, Rad51c, Rapgef6, Rbbp9, Rbm44, Ripk2, Ripk4, Rnf169, Rorc, Rpl7l1, Rragd, Scgb3a2, Sec61b, Selenov, Serpinb2, Spic, Setdb2, Shc1, Sirpb1a, Six5, Slc12a1,
Slc15a1, Slc16a5, Slc16a8, Slc22a14, Slc22a16, Slc35f2, Slc5a8, Slc6a19, Slc7a7, Slc9a9, Slco4c1, SLFN12L, Smad9, Smpx, Smyd1, Snapc2, Snapc5, Sntg2, Spata22, Srd5a2, Stard8, Steap3, Syngr4, Taf12, TAS2R10,
Tas2r131, Tatdn3, Tbc1d21, Tdrd5, Terb1, Tes, Tex13b, Tfap2e, Tfpi2, Tgm6, Tktl1, Tlr2, Tmc2, Tmem121, Tmem181a, Tmem236, Tmem40, Tmem52, Tmprss15, Tnfrsf8, Tnnc1, Tph1, Traf4, Trip13, Trpm1,
Trpv2, Ttc13, Tut4, Ube2e1, Ubtd2, Ugt2a1, Ugt2b5, Usp43, Usp44, Usp51, Vax1, Vgll2, Vwde, Wdr38, Wdr48, Wnt2, Ydjc, Zbtb39, Zbtb41, Zdhhc19, Zfp14, Zfp503, ZNF286A, ZNF558, ZNF595,
Zscan12

Down-regulated or lower (300):
Abca2, Abhd12, Abhd14b, Acsl3, Acta1, Acta2, Actc1, Adam23, Adprh, Aire, Akt1, Aldh1l1, Amfr, Ank, Ank1, Ap2m1, Aplp1, Apoe, App, Armcx1, Arrdc3, Aspa, Atp13a5, Atp1a4, Atp2b3,
Atp5f1a, Atp5f1c, Atp5mc3, Atp5pb, Atp5po, Atp6ap1, Atp6v0b, Atp6v1c1, Atp6v1e1, Atxn10, Atxn2l, Bcan, Bin1, Brd8, Bsg, C6ORF203, Calr, Camk2g, Canx, Cct7, Cd248, Cd81, Cd99l2, Cds2, Cenpf,
Cfdp1, Chchd10, Chchd2, Chd2, Chga, Chgb, Cldn11, Clic6, Clstn3, Clu, Cntfr, Coro1c, Cox6b1, Cpe, Cryab, Csrp1, Cst3, Ctps1, Ctsb, Ctsd, Cuedc2, Daam2, Dad1, Ddx39a, Dennd5a,
Dgkq, Dip2a, Dlx3, Dusp26, E2f1, Eef1a1, Eef1a2, Eef2, Eif4a1, Eif4g2, Elmod3, Endod1, Eno2, Enpp5, Faim2, Fam120b, FAM127C, Fasn, Fbrs, Fgfr2, fh, Fkbp4, Flywch1, Flywch2, Fnbp1,
Frmd4a, G3bp2, Gabarap, Gars1, Gas1, Gas6, Gatm, Gdi2, Ghitm, Gjc3, Glipr1l2, Gltp, Glul, Gnas, Gnb2, Gnpat, Got1, Gpi1, Gpr137, Grina, Haghl, Hdac11, Hdac8, Hnrnpd, Hoxd9,
Hspa4l, Hspb7, Huwe1, Idh3a, Ik, Ina, Irak1, Jun, Kazn, Kbtbd11, KIAA0930, Kidins220, Kif1a, Klf7, Klhdc10, Kndc1, Krt26, Lamp1, Lgmn, Lrpprc, Lynx1, Fez1, Maged1, Map2k6, Map4k4,
Mapk9, Mdh2, Mkln1, Mobp, Mpnd, Mrpl39, Mrps15, Mrps22, mt-Nd3, Mag, Mtrr, Mtss2, Myh11, Myl6, Naca, Nap1l2, Ndn, Ndrg1, Ndrg2, Ndufs8, Ndufv2, Ndufv3, Nefh, Nfx1, Ngdn,
Nipsnap2, Noc3l, Nop56, Nr4a2, Nrsn2, Nsg1, Oaz1, Ocln, Ogdh, Olig1, Olig2, Omg, Orc3, Osbpl9, P3h4, P4hb, Pacs2, Paf1, Pafah1b1, Paip2, Pcsk1n, Pcyt2, Pde6d, Pdgfrb, Peg3,
Pfkm, Pgam1, Picalm, Plekhg3, Pllp, Plp1, Pnpo, Polr2m, Ppia, Ppp2r1a, Prepl, Mbp, Prkar1a, Psmb1, Psmb11, Ptges3, Qdpr, Rab14, Rab21, Rabac1, Rad21, Ralgds, Ran, Rap1gap, Rbms3,
Rcan3, Rela, Rhog, Rhpn2, Ripply3, Rit2, Rnf13, Rnf130, Rnf14, Rnf208, Rpl13a, Rpl14, Rpl17, Rpl19, Rpl6, Rpl7a, Rpl8, Rps16, Rps24, Rps27a, Rps7, Rps8, Sdf2, Sema6d, Setd7,
Sez6l2, Sfpq, Sirt2, Skp1, Slc19a1, Slc25a11, Slc25a12, Slc25a3, Slc30a9, Slc38a1, Slc9a7, Smarca2, Smyd2, Snap47, Sox10, Spock2, Ssr1, Stim1, Stmn3, Stmn4, Sucla2, Syp, Tatdn2, Tecr, Tle5,
Tmbim1, Tmem242, Tmem50b, Tmod2, Tnfrsf21, Tppp3, Tpt1, Trap1, Trpc4ap, Tspan2, Tspan3, Ttyh2, Tuba1a, Tuba1b, Tubb3, Ube2l3, Ubn2, Ubqln1, Uckl1, Uqcrc1, Uqcrfs1, Vdac3, Zdhhc20, ZNF358, Zscan22
